CCNB1IP1 (Homo sapiens): relations recorded in MSigDB transcription factor motif sets

CCNB1IP1 has its expression controlled by ESRRA; YY1.